regulation of vasoconstriction
Mus musculus, Gene Ontology annotations

Any process that modulates the frequency, rate or extent of reductions in the diameter of blood vessels.

Identifier: GO:0019229
Parent terms: is a blood vessel diameter maintenance; is a regulation of blood circulation
Regulates: regulates vasoconstriction
Child terms with annotated genes: regulation of vascular associated smooth muscle contraction (16); regulation of vasoconstriction by norepinephrine (1); negative regulation of vasoconstriction (20); positive regulation of vasoconstriction (56)
Aspect: biological process
Evidence codes: IEA electronic annotation; IGI genetic interaction; IMP mutant phenotype; ISO sequence orthology

Genes annotated directly (10):
- Agtr1a (angiotensin II receptor, type 1a): involved in, IEA; ISO
- Kcna5 (potassium voltage-gated channel, shaker-related subfamily, member 5): acts upstream of or within, IMP PMID:11481235
- Atp1a2 (ATPase, Na+/K+ transporting, alpha 2 polypeptide): acts upstream of or within, IGI with Tbxa2r PMID:14627611; IMP PMID:14627611
- Asic2 (acid-sensing ion channel 2): acts upstream of or within, IMP PMID:18296560
- Agtr1b (angiotensin II receptor, type 1b): involved in, IEA; ISO
- P2rx1 (purinergic receptor P2X, ligand-gated ion channel, 1): acts upstream of or within, IMP PMID:14679185
- Drd1 (dopamine receptor D1): involved in, ISO
- Tbxa2r (thromboxane A2 receptor): acts upstream of or within, IGI with Atp1a2 PMID:14627611 | involved in, IEA
- Per2 (period circadian clock 2): involved in, IMP PMID:17404161
- Cacna1c (calcium channel, voltage-dependent, L type, alpha 1C subunit): acts upstream of or within, IMP PMID:14609949

Genes annotated directly: involved in, IEA (9):
- Adra1a (adrenergic receptor, alpha 1a)
- Adra1b (adrenergic receptor, alpha 1b)
- Adra2a (adrenergic receptor, alpha 2a)
- Adra2b (adrenergic receptor, alpha 2b)
- Adra2c (adrenergic receptor, alpha 2c)
- Edn1 (endothelin 1)
- Edn2 (endothelin 2)
- Edn3 (endothelin 3)
- Htr1a (5-hydroxytryptamine (serotonin) receptor 1A)

Further genes annotated to more specific terms (79):
Abl1, Ace, Add3, Adm, Adra1d, Ahr, Akt1, Alox5, Apln, Arhgap42, Atp2b1, Avp, Avpr1a, Avpr1b, Avpr2, Bmpr2, C3, Calhm5, Casr, Cav1, Cd38, Chga, Chrm3, Cx3cl1, Cysltr1,
Dbh, Dock4, Dock5, Dusp5, Egfr, F2r, Faah, Fga, Fgb, Fgg, Gja1, Gja5, Grk2, Hif1a, Hmgcr, Hrh1, Hrh2, Htr2a, Htr2c, Htr7, Icam1, Itga4, Itga9, Itgb1, Lep,
Map2k1, Mgll, Mmp2, Mtnr1b, Mylk, Nos1, Npy1r, Oxgr1, Oxtr, Pde5a, Pdgfb, Ptger3, Ptgs1, Ptgs2, Rbfox2, Rhoa, Shc1, Smad6, Smtnl1, Snta1, Stub1, Svep1, Tacr1, Tbxas1, Trpm4,
Trpv1, Uts2r, Wdr35, Zdhhc21
